Organism: Mus musculus
Source: miEAA, NPInter precursor

microRNAs (2):
- mmu-mir-27b
- mmu-mir-27a

microRNA set: NONMMUG007219
